Organism: Danio rerio
Source: Gene Ontology annotations
Aspect: biological process
Evidence codes: IGI genetic interaction; IMP mutant phenotype

Genes annotated directly (4):
- disp1 (dispatched RND transporter family member 1): acts upstream of or within, IMP PMID:10642786
- gli1 (GLI family zinc finger 1): acts upstream of or within, IGI with ZFIN:ZDB-GENO-140627-1 PMID:24244857; IGI with ZFIN:ZDB-GENO-140717-8, ZFIN:ZDB-GENO-980202-876 PMID:24244857; IGI with ZFIN:ZDB-GENO-140718-3 PMID:24244857
- scube2 (signal peptide, CUB domain, EGF-like 2): acts upstream of or within, IMP PMID:10642786
- shha (sonic hedgehog signaling molecule a): acts upstream of or within, IMP PMID:10642786

GO term: muscle cell fate specification
The process in which a cell becomes capable of differentiating autonomously into a muscle cell in an environment that is neutral with respect to the developmental pathway; upon specification, the cell fate can be reversed.
Identifier: GO:0042694
Parent terms: is a cell fate specification; part of muscle cell fate commitment
